# developmental and epileptic encephalopathy 89

Organism: Xenopus laevis
Source: Alliance of Genome Resources disease annotations
Evidence codes: IEA electronic annotation

A developmental and epileptic encephalopathy characterized by onset in the first days or months of life of seizures, profound global developmental delay with impaired intellectual development, absent speech, axial hypotonia, and spastic quadriparesis that has material basis in homozygous or compound heterozygous mutation in the GAD1 gene on chromosome 2q31.1.

Associated genes (4):
- gad1.2.L (glutamate decarboxylase 1 (brain, 67kDa), gene 2 L homeolog): implicated via orthology, IEA based on GAD1 (Hsa)
- gad1.2.S (glutamate decarboxylase 1 (brain, 67kDa), gene 2 S homeolog): implicated via orthology, IEA based on GAD1 (Hsa)
- gad1.L (glutamate decarboxylase 1 L homeolog): implicated via orthology, IEA based on GAD1 (Hsa)
- gad1.S (glutamate decarboxylase 1 S homeolog): implicated via orthology, IEA based on GAD1 (Hsa)

Identifier: DOID:0112223
Synonyms: DEE89; early infantile epileptic encephalopathy 89
Parent terms: is a early infantile epileptic encephalopathy; is a autosomal recessive disease; is a developmental and epileptic encephalopathy
